Disease: Encephalopathies
Species: Homo sapiens
Database: DisGeNET, all sources
UMLS: C0085584
Class: Disease or Syndrome

Score 0.3 or more (27):
- TGFB1 (transforming growth factor beta 1)
- KCNQ2 (potassium voltage-gated channel subfamily Q member 2)
- TH (tyrosine hydroxylase)
- ALB (albumin)
- OTC (ornithine transcarbamylase)
- SCO1 (synthesis of cytochrome C oxidase 1)
- APP (amyloid beta precursor protein)
- ATP1A2 (ATPase Na+/K+ transporting subunit alpha 2)
- NOTCH3 (notch receptor 3)
- TSC1 (TSC complex subunit 1)
- TYMS (thymidylate synthetase)
- CP (ceruloplasmin)
- CYP2A6 (cytochrome P450 family 2 subfamily A member 6)
- IFNB1 (interferon beta 1)
- IFNG (interferon gamma)
- MAT1A (methionine adenosyltransferase 1A)
- MPO (myeloperoxidase)
- OGG1 (8-oxoguanine DNA glycosylase)
- SLC1A1 (solute carrier family 1 member 1)
- TSC2 (TSC complex subunit 2)
- RNASET2 (ribonuclease T2)
- CDK5R1 (cyclin dependent kinase 5 regulatory subunit 1)
- SLC6A5 (solute carrier family 6 member 5)
- LAMC3 (laminin subunit gamma 3)
- STAMBP (STAM binding protein)
- TREX1 (three prime repair exonuclease 1)
- CTC1 (CST telomere replication complex component 1)

Score 0.1 to 0.3 (163):
MECP2, PRNP, PTEN, SCN1A, STXBP1, TJP1, SLC19A3, SCN8A, TBCD, BSCL2, ATP1A3, CPT2, SLC2A1, DNM1L, CACNA1A, CHD2, SZT2, WWOX, NDUFS4, LIAS, UBA5, GABRB3, ITPA, NDUFV2, SERPINI1,
SLC1A2, TBCE, TSFM, ETHE1, GPT2, LYRM7, ASNS, ATP6V1A, SLC25A20, DGUOK, DNM1, GABRG2, KCNA2, KCNB1, MT-ND1, MT-ND5, MT-TL1, NDUFS1, TUFM, YWHAG, CNKSR2, TRAK1, CUX2, PARS2, FBXL4,
TRAPPC12, CLPB, ATAD1, NDUFAF2, TBCK, IBA57, SLC13A5, AARS1, ACY1, AMT, ATP5F1A, ATP5F1D, CACNA1B, CLTC, COX15, CYC1, DLD, EEF1A2, FGF12, GABRB2, GBA1, GCDH, GCSH, GLDC, GLUL,
GPR35, GRIN2D, HMGCL, MST1, MT-TC, MT-CO1, MT-CO2, MT-CO3, MT-CYB, MT-ND2, MT-ND3, MT-ND6, MT-TF, MT-TK, MT-TQ, MT-TS1, MT-TS2, MT-TV, MT-TW, NDUFA1, NDUFA6, NDUFB3, NDUFB9, NDUFB10, NDUFS2,
NDUFS3, NDUFV1, NDUFS6, NDUFS8, NTRK2, PPP3CA, MAPK10, RANBP2, SCN3A, SLC6A9, SLC25A1, SLC22A5, CDKL5, TCF4, AP3B2, FADD, SUCLG1, SYNGAP1, SYNJ1, KYNU, SLC35A1, CLP1, AMACR, NDUFAF3, NECAP1,
HIBCH, CYFIP2, COQ2, ACAD9, NDUFAF4, NDUFAF1, TIMMDC1, ACTL6B, NDUFB11, UGT1A1, TRIT1, TMEM70, PNPO, FOXRED1, NAXD, TMEM126B, TWNK, COQ9, ARV1, NDUFAF5, RNASEH2B, DHDDS, NUBPL, RNASEH2C, COG8,
SERAC1, TIMM50, NUS1, NDUFA11, NAXE, GLYCTK, NADK2, SIK1, NAGS, ACSF3, HCN1, NDUFS7, LIPT2

Score below 0.1, mostly text-mined (267):
SCN2A FOXG1 IL6 GFAP GNAO1 GRIN1 TNF ARX F2 GABRA1 POLG WDR45 SAMHD1 PCDH19 CASR CSF2 EIF2B1 MTOR GRIN2A GRIN2B ITIH4 LAMC2 MOG PIGA CCL2
SPTAN1 VEGFA SMC1A EIF2B4 EIF2B2 EIF2S2 ABCB6 FARS2 IQSEC2 NFU1 RARS2 KCNT1 APOE ARR3 ASS1 BCS1L C4BPA CXADR STX2 FH GCH1 GPT GSTM1 IL10 PPT1
PRKAR1A SPG7 PRDX2 TK2 CLDN10 NR1I3 SCO2 TRIM13 PPARGC1A TARDBP FRRS1L TPK1 ERVW-1 CXXC1 COQ4 UFM1 ATP8A2 TTC19 RMND1 MFF ERVK-6 CARD14 PGAP1 GFM1 PRRT2
TANGO2 BRAT1 NALCN CXADRP1 CCR2 ERVK-20 A2M NAT2 ACHE ADORA2A AFM AFP ALK ALPL ANGPT1 ANGPT2 ATP5F1E BCHE BRAF VPS51 MYRF CA2 CASP3 CAV1 CD68
CEL TPP1 CLN3 CLN5 CCR3 COX10 CPOX CSF1R CSF3 CSNK1E CTLA4 CYBB CYLD CYP2B6 ACE DHCR7 CYB5R3 DLG3 DNAH8 DYNC1H1 DNMT3A DPT EDA EEF1A1 EPO
ETFA FGG FOLR1 FXN FRA16D GABRA3 GABRA5 GOT2 GSTM2 HLA-B HMBS HMGB1 IDH3A IFNA1 IFNA13 IL1A IL1B CXCL8 CXCR2 IL17A KCNC1 KCNQ3 LAMP2 SMAD3 MARS1
MBP MDH1 MEF2C MPV17 MTR MTX1 MUC1 NEFL OPA1 SERPINE1 PRKN ABCB1 SERPINA1 PLXNA1 POMC PPARA PTPRC PURA RAD51 PLAAT4 S100A1 S100B SCN4A CCL4 SDHA
SLC6A1 SLC12A3 SNCA SOX10 SST STX1A SURF1 ADAM17 TLR3 TLR4 TM7SF2 TNFRSF1A TTR TWIST1 UCN SLC35A2 UGP2 VARS1 VDR NUP214 PDHX CUL4B AIFM1 ARHGEF2 LGI1
ADGRG1 NRXN3 ABCG2 HAND2 BAG3 CST8 BCAP31 SLC25A13 SLC25A15 TUBB4A GNB5 GJB6 SLC27A5 GTF2A1L STON1 NTNG1 LRCH1 NCDN RHOBTB2 PLCB1 NEDD4L PRND CNTNAP2 PHGDH FGF21
APEX2 HPGDS PSAT1 SEPSECS LIPT1 PIGT BCL11A PDP1 AHI1 TESC MTPAP ATAD3A KCNQ5 SLC2A4RG COQ8A VARS2 AARS2 EPG5 IFIH1 IRF2BPL PINK1 TARS2 C19orf12 PARP9 SETDB2
ATAD3B SLA2 NTNG2 GTPBP3 RTN4IP1 STX1B CYP2R1 ISCA2 RTP1 HT AFG2A STON1-GTF2A1L KCNT2 SLC26A5 IGLON5 C20orf181 LINC01672
